MRGPRG-AS1 (Homo sapiens): relations recorded in MSigDB transcription factor motif sets

MRGPRG-AS1 has its expression controlled by ELF1; LMO2; STAT6; TCF3.